# STAT4 (signal transducer and activator of transcription 4)

Organism: Homo sapiens
Source: ChEA3 tissue library, adipose
Content: genes co-expressed with the factor in samples of this tissue

Co-expressed genes (300):
TRAC, LEF1, SP140, CD48, RASGRP1, IPCEF1, RCAN3, TRAV8-3, ITGAL, SNX20, C21orf91, CARD11, CD247, SKAP1, IRAG2, CDC14A, TRAF3IP3, KLRK1, SASH3, CD2, CD5, ZAP70, GPR174, TRBC1, SH2D1A,
SLAMF1, CLEC2D, LCK, BCL11B, P2RY10, KLRF1, ITGB7, CD27, TRBC2, IL2RB, IKZF1, CD3D, IFNG, CD244, GPR65, CX3CR1, TRAT1, NLRC3, CLUHP3, PRKCQ, KIF21B, TBX21, PRF1, CD79B, TRGC1,
NUP210, KLRB1, IL7R, EOMES, DENND2D, CYTIP, LILRA1, SAMD3, CTSW, ERMN, FCRL6, SIRPG, ICOS, UBASH3A, PYHIN1, ITK, IL2RG, GNLY, TMEM71, FCRL1, RP11-159D12.5, PARP8, TXK, THEMIS, TRBV19,
PCED1B, PTPRC, PIM2, BTLA, PDE7A, TRBJ1-6, TRGV10, KLRA1P, TRBJ1-5, BTG1P1, TRAV13-1, KLRC4, SEPTIN6, FCRL3, TRBV29-1, IFNAR2, PLAC8, P2RY8, CXCR4, TLR2, GIMAP5, CASP1, ZNF337, TRBV2, TRBV27,
TRBV5-1, KLRC4-KLRK1, MS4A1, RASSF5, TRBV20-1, TRAV13-2, HCG27, CD3E, ARAP2, GBP5, RP4-777O23.3, LTB, STAP1, SLAMF6, TRAV8-2, IDS, TRAV19, PAXBP1, BEND7, GCSAM, OFD1, TRAV12-3, TRGC2, GZMK, TRBJ1-4,
LAX1, PRKCB, ZNF600, MSL3, INPP5D, GZMB, CD8A, NKG7, TRAV29DV5, SH3BP5, DENND6A, TRAV9-2, RP11-327P2.7, MAL, GZMH, TRAV8-6, TRGV8, NME8, JAK3, TRBV7-2, RASAL3, CTB-133G6.1, CTLA4, TRBV18, TIGIT,
RP11-488L18.4, TRAV23DV6, RNF175, TMC8, C11orf21, TRAV26-1, TRAV4, SELL, CYLD, FYB1, CD101, TRAV17, TRAV12-2, IGHV1OR15-1, RP11-294C11.4, OBI1, ZNF22, SIGLEC10, SEMA4D, IK, RBM5, LARP7, TRBV6-5, DCUN1D2, SH2D1B,
RP11-75L1.2, PLGLB1, SIGLEC17P, DEF6, TAGAP, TRAV20, ZNF23, CREB1, NCR3, LCP2, TRBV12-3, TRBV6-1, CR2, JAKMIP1, BTN3A1, TRGV2, DTHD1, ERVK3-1, BIN2, ZNF700, PARP16, MGAT4A, STIM2, ARHGAP30, CD40LG,
BBOF1, SELPLG, GPA33, GIMAP4, MEF2C, PAIP2, GIMAP7, SPOCK2, CASP4, KRABD4, STK4, GIMAP2, TRAV21, TRAV2, AGAP4, DENND1C, XXBAC-BPG181B23.6, CD8B, IL18RAP, TMEM62, HRH2, TRGV4, AP4B1, ARHGDIB, TRAV12-1,
ABCB1, ARHGAP25, TRBJ1-3, APOBEC3A, SEC16B, GVINP1, RP11-1094M14.8, RP11-434D12.1, RAP1GAP2, SPOPL, COCH, PRKCH, GZMA, FAM184A, ADGRG3, OGFRL1, CAPN3, PHF24, PATL2, ASRGL1, PNOC, RASGRP2, BMS1P3, ANG, PZP2P,
ABCB4, LAP3, KLRC2, RASA2, ANXA2R, CHMP4A, CASP1P2, GJA5, CEACAM21, TRDV1, SNRK, CCR7, HNRNPDL, ZNF211, TRGV3, TRAV14DV4, LILRB3, HNRNPU, LILRB1, ANKRD20A17P, TRAV8-1, SATB1, XCL2, INTS12, FAM231D,
TRAV16, VXN, FAM30C, CXCR2P1, SRSF11, TRBV6-2, MOSMO, MYBL1, ZNF410, GPR15, CCR12P, TSPAN33, KIZ, TRAV38-1, NCR1, GS1-259H13.13, ZNF550, PEX1, IL2RA, KCNJ8, ADAM28, MED4, PCBP2, RP11-277P12.6, TRBV9
